Organism: Homo sapiens
Source: Rat Genome Database Pathway Ontology annotations
Evidence codes: EXP inferred from experiment

Genes annotated directly: EXP from SMPDB (9):
- B4GALT1 (beta-1,4-galactosyltransferase 1)
- CANT1 (calcium activated nucleotidase 1)
- CMPK1 (cytidine/uridine monophosphate kinase 1)
- G6PC1 (glucose-6-phosphatase catalytic subunit 1)
- GALT (galactose-1-phosphate uridylyltransferase)
- LALBA (lactalbumin alpha)
- NME2 (NME/NM23 nucleoside diphosphate kinase 2)
- SLC2A1 (solute carrier family 2 member 1)
- UGP2 (UDP-glucose pyrophosphorylase 2)

Pathway: Glut1 deficiency syndrome pathway
A hereditary, usually autosomal dominant condition, resulting from alterations in glucose transport, affecting the nervous system and exhibiting a wide phenotypic variability.
Identifier: PW:0002467
Parent terms: is a inborn error of carbohydrate metabolism pathway
